# quinone biosynthetic process (GO:1901663)

Organism: Danio rerio
Source: FishEnrichr library GO Biological Process 2018
Set type: genes annotated to a Gene Ontology biological process

Genes (12):
ubiad1, coq8aa, si:dkey-190g6, coq9, si:ch73-141c7, fdxr, coq8b, coq10b, coq2, coq7, coq6, si:dkey-36g24
